Organism: Rattus norvegicus
Source: Alliance of Genome Resources disease annotations
Evidence codes: IEA electronic annotation

Associated genes (1):
- Prpf31 (pre-mRNA processing factor 31): implicated via orthology, IEA based on PRPF31 (Hsa), Prp31 (Dme), Prpf31 (Mmu), prp-31 (Cel)

Disease: retinitis pigmentosa 11
A retinitis pigmentosa that has material basis in mutation in the PRPF31 gene on chromosome 19q13.
Identifier: DOID:0110408
Synonyms: PRPF31-related condition; PRPF31-RELATED DISORDERS; RP11
Parent terms: is a autosomal dominant disease; is a retinitis pigmentosa
